Transcription factor: SP140L (SP140 like nuclear body protein)
Species: Homo sapiens
Database: ChEA3 tissue library, liver
Content: genes co-expressed with the factor in samples of this tissue

Co-expressed genes (300):
SP100, CASP4, GTPBP10, GBP4, TRIM4, IL1RAPL2, RP5-1166A24.1, THAP5, PROX1, GNG5B, ZNF619, UTP25, CALCOCO2, NLRC5, GIMAP5, TRAJ10, VNN1, CLNK, RP11-317F20.2, RPL21P50, TRAJ1, FAM180A, OXNAD1, BTN3A1, PAICSP5,
AC000362.1, RP11-760D2.12, TRAJ45, RP11-13A1.2, LSM3P4, RP11-108M11.3, RP3-406A7.5, RP11-592P9.3, CTD-2533K21.2, FCF1P7, RP11-427E4.1, NAMPT, CCDC198, TRAJ14, RP11-395G17.1, TRGV6, MAP3K5, BTN3A3, RPL39P29, RP11-6C10.1, AC005588.2, KIF19, RFTN1, TRIM22, RPL17P43,
ANKRD44, DRC9, RP11-332O19.2, RP11-438N5.4, MLKL, OR52B6, ZNF662, OR56B1, PIGUP1, UBE2CP3, TRIM21, CFTRP1, MTATP6P19, RP11-565J7.1, AC004022.7, OR13C7, GIMAP2, USHBP1, RP11-169K17.2, PSME1, NUB1, BRAFP1, RP11-147I3.1, NFX1, RP3-466I7.1,
RP11-852E15.1, MYL6P4, UBA7, LRRFIP1, LARP1BP2, GPR33, GIMAP4, PPIAP10, RP11-478C6.4, HSPE1P21, GBP5, CARINH, MARK3P1, AC024067.1, AC093166.2, PRKAG2, GBP2, AC000374.1, AMD1P2, MDFIC, FAM221A, LL0XNC01-138C3.2, LRRC18, RP11-570P14.1, GBP1,
RPL7L1P9, SAMD9L, RP11-485C11.1, OR2A3P, RPS4XP18, TRGV8, RP11-123C21.1, C4BPB, OR52U1P, GNA14, MTCO2P11, SMAP2, RP11-457P14.6, AC011998.2, RP11-38G5.3, MTCO2P15, RNF133, TGIF2P1, RPGR, SKAP1, RP11-130L8.3, FCHSD2, HLA-F, GIMAP8, CTD-2272G21.2,
DOCK10, RP5-934G17.6, IMMP1LP1, RPL5P28, RP3-382I10.3, BBS9, RPS26P31, PLEKHG7, GBP3, RPL18AP3, TAP1, MTCYBP24, GOLGA5P1, LL0XNC01-116E7.5, RP5-1163L11.2, C4BPA, GIMAP1, IFITM2, VAMP1, SPMIP3, PPP1R2P6, CCDC71L, TOMM20P1, ADAD1P2, RP11-751K21.1,
GSAP, TLR3, GLIPR1L1, XAF1, C5orf63, PM20D1, ADRB2, PTGR2, SNRPGP12, TRAJ3, SERPINA10, PTTG2, COX4I1P1, GVINP1, RP1-81D8.5, ABCA8, AL672296.1, OR52B3P, CARF, SP110, FGL2, USP4, RP11-55K22.2, OR52P1, MTATP6P11,
AC004980.10, CCDC158, HNRNPA1P76, RP11-10L12.1, MTCP1, GABRG1, ERN1, MTCO1P55, CD274, KICS2, TMEM176B, AC108448.2, C17orf67, NUGGC, HSBP1P1, RP11-378J18.6, PLAAT4, RP11-750I4.2, ANKAR, AC079781.8, LPXN, FLT1P1, BCLAF1P2, CXorf38, PTGES3P1,
ZBP1, C2CD4A, ARHGAP30, RP11-440E5.1, CD207, RP1-19N1.1, MCOLN2, RFFL, ARMC2, PARP12, CTSS, DHX58, ELK4, RP11-12A20.12, C1S, GSTK1, TRAV26-1, EFCC1, RP13-128O4.3, RBM43, AC004022.8, PNPO, RPS26P8, EBNA1BP2, RP11-693N9.2,
C9orf43, AC005336.4, RPS26P21, HAVCR2, RP11-29H23.6, ODR4, ITGAL, MTHFD1, RP4-576H24.4, CCR1, C8A, RBBP5, TSEN2, CLEC4F, CYP4V2, ZCWPW1, ITK, TRIM5, CRIPTOP6, RP11-195F19.29, AC096921.2, PARP14, GPR174, AHI1, PARVG,
RP11-163E9.1, RPS15AP11, ABCA9, RUNDC3B, FCRL2, CTBS, FCRL3, IRF1, CTC-441N14.4, CTD-2540L5.9, TFB2M, QNG1, KYNU, PECR, TRAV10, MTND4LP24, PATL2, LZTFL1, PHF11, ZNF540, NLRP1, UBE2L6, KIN, NSUN6, IRAK4,
TAPBP, CD300A, TRBC2, PARP1P1, AL137164.1, KCNK13, RP11-351O1.3, SPATA6L, AGK, ETS1, RP11-156P1.2, VPS45, RNF125, CD81, DDAH1, GCKR, AC093107.7, LA16C-306E5.1, APOBEC3G, RRN3P1, GS1-304P7.1, TRAF3IP3, GOLGA1, CD2, PUS10
